NONHSAG041755
Homo sapiens, miEAA, NPInter mature

microRNAs (7):
- hsa-miR-145-3p
- hsa-miR-186-3p
- hsa-miR-200b-5p
- hsa-miR-200c-3p
- hsa-miR-384
- hsa-miR-429
- hsa-miR-5195-3p
